KITLG (Homo sapiens): relations recorded in MSigDB transcription factor motif sets

KITLG has its expression controlled by CEBPA; DDIT3; FOXO3; FOXO4; HNF1A; LEF1; MEIS1; PBX1; PITX2; RXRA; SP1; STAT5A; STAT6; TFAP2A; TFAP2C.